GO term: positive regulation of cilium beat frequency involved in ciliary motility
Species: Xenopus laevis
Database: Gene Ontology annotations
Description: Any process that activates or increases the frequency of cilium beating involved in ciliary motility.
Identifier: GO:0120030
Parent terms: is a regulation of cilium beat frequency involved in ciliary motility
Aspect: biological process
Evidence codes: IMP mutant phenotype

Genes annotated directly (1):
- camsap3.L (calmodulin regulated spectrin associated protein family member 3 L homeolog): acts upstream of or within, IMP PMID:32482850 | involved in, IMP PMID:32482850
